Organism: Homo sapiens
Source: miEAA, miRTarBase mature

microRNAs (58):
hsa-miR-548am-3p, hsa-miR-125b-5p, hsa-miR-4443, hsa-miR-548j-3p, hsa-miR-4732-3p, hsa-miR-605-5p, hsa-miR-5681a, hsa-miR-4284, hsa-miR-381-3p, hsa-miR-606, hsa-miR-373-5p, hsa-miR-6847-3p, hsa-miR-548ae-3p, hsa-miR-548aq-3p, hsa-miR-6771-3p, hsa-miR-7977, hsa-miR-650, hsa-miR-186-3p, hsa-miR-6811-3p, hsa-miR-214-5p, hsa-miR-300, hsa-let-7f-1-3p, hsa-miR-488-3p, hsa-miR-3612, hsa-let-7b-3p,
hsa-miR-372-5p, hsa-miR-548ah-3p, hsa-miR-510-3p, hsa-miR-5186, hsa-miR-383-3p, hsa-miR-6514-3p, hsa-miR-365a-3p, hsa-miR-371a-5p, hsa-let-7a-3p, hsa-miR-6730-5p, hsa-miR-125a-5p, hsa-miR-4319, hsa-miR-4666a-3p, hsa-miR-340-3p, hsa-miR-4715-3p, hsa-miR-98-3p, hsa-miR-4733-5p, hsa-miR-6827-3p, hsa-miR-4684-5p, hsa-miR-548x-3p, hsa-miR-365b-3p, hsa-miR-371b-5p, hsa-miR-24-3p, hsa-miR-155-5p, hsa-miR-616-5p,
hsa-miR-4324, hsa-miR-670-5p, hsa-miR-548aj-3p, hsa-miR-3613-3p, hsa-miR-15a-5p, hsa-miR-345-3p, hsa-miR-6515-5p, hsa-miR-16-5p

microRNA set: ANAPC16
